Organism: Homo sapiens
Source: Enrichr library CM4AI U2OS Protein Localization Assemblies
Set type: subunits of a protein complex or assembly
Resource: https://cm4ai.org/

Genes (31):
- MRPL48 (mitochondrial ribosomal protein L48)
- MRPL57 (mitochondrial ribosomal protein L57)
- THOC7 (THO complex subunit 7)
- RHOT2 (ras homolog family member T2)
- MRPL9 (mitochondrial ribosomal protein L9)
- MTIF2 (mitochondrial translational initiation factor 2)
- MRPL42 (mitochondrial ribosomal protein L42)
- MRPL53 (mitochondrial ribosomal protein L53)
- MRPL23 (mitochondrial ribosomal protein L23)
- MTERF3 (mitochondrial transcription termination factor 3)
- MRPL12 (mitochondrial ribosomal protein L12)
- MRPL38 (mitochondrial ribosomal protein L38)
- MRPL46 (mitochondrial ribosomal protein L46)
- MRPL47 (mitochondrial ribosomal protein L47)
- GADD45GIP1 (GADD45G interacting protein 1)
- MRPL14 (mitochondrial ribosomal protein L14)
- MRPL44 (mitochondrial ribosomal protein L44)
- MRPL10 (mitochondrial ribosomal protein L10)
- MRPL52 (mitochondrial ribosomal protein L52)
- MRPL30 (mitochondrial ribosomal protein L30)
- MRPL15 (mitochondrial ribosomal protein L15)
- MRPL58 (mitochondrial ribosomal protein L58)
- MRPL40 (mitochondrial ribosomal protein L40)
- MRPL54 (mitochondrial ribosomal protein L54)
- MRPL41 (mitochondrial ribosomal protein L41)
- MRPL39 (mitochondrial ribosomal protein L39)
- MRPL50 (mitochondrial ribosomal protein L50)
- NGRN (neugrin, neurite outgrowth associated)
- MRPL51 (mitochondrial ribosomal protein L51)
- MRPL19 (mitochondrial ribosomal protein L19)
- MRPL37 (mitochondrial ribosomal protein L37)

Set: MITOCHONDRIAL LARGE RIBOSOMAL SUBUNIT - 2
